Kinase: PKMYT1 (protein kinase, membrane associated tyrosine/threonine 1)
Species: Homo sapiens
Database: KEA3, PhosphoNetworks.rawKSI library
Content: substrates found on protein microarrays (PhosphoNetworks)

Substrates (12):
ZNF221, TBC1D10B, RSBN1, EZH1, NDUFB4, EXOSC7, HLCS, WDR45B, DEAF1, PPP2R5D, CSRP3, NEUROD1
